Organism: Mus musculus
Source: miEAA, miRWalk GO mature

microRNAs (24):
- mmu-miR-122-5p
- mmu-miR-124-3p
- mmu-miR-128-3p
- mmu-mir-132
- mmu-miR-132-3p
- mmu-miR-140-5p
- mmu-miR-146a-5p
- mmu-miR-15a-5p
- mmu-miR-17-5p
- mmu-miR-181a-5p
- mmu-miR-190a-5p
- mmu-miR-19b-3p
- mmu-miR-214-3p
- mmu-miR-23a-3p
- mmu-miR-24-3p
- mmu-miR-26a-5p
- mmu-miR-301b-3p
- mmu-miR-324-3p
- mmu-miR-340-5p
- mmu-miR-34a-5p
- mmu-miR-425-5p
- mmu-miR-7b-5p
- mmu-miR-9-5p
- mmu-miR-93-5p

microRNA set: GO0000978 rna polymerase ii core promoter proximal region sequence specific dna binding
